Organism: Danio rerio
Source: Alliance of Genome Resources disease annotations
Evidence codes: IEA electronic annotation

Associated genes (3):
- tns2a (tensin 2a): implicated via orthology, IEA based on Tns2 (Mmu)
- tns2b (tensin 2b): implicated via orthology, IEA based on Tns2 (Mmu)
- lamb2 (laminin subunit beta 2): implicated via orthology, IEA based on LAMB2 (Hsa), Lamb2 (Mmu)

Disease: Pierson syndrome
A syndrome characterized by nephrotic syndrome with diffuse mesangial sclerosis, proteinuria, microcoria, absence of the pupillary dilator muscle in the iris, ciliary muscle atrophy, and abnormal eye development with lens-shape, retinal and corneal anomalies that has material basis in homozygous or compound heterozygous mutation in the LAMB2 gene on chromosome 3p21.
Identifier: DOID:0060852
Synonyms: congenital nephrotic syndrome with ocular abnormalities and congenital myasthenic syndrome; microcoria and congenital nephrotic syndrome; microcoria-congenital nephrosis syndrome; microcoria-congenital nephrotic syndrome
Parent terms: is a autosomal recessive disease; is a nephrotic syndrome; is a pupil disease; is a Multiple Abnormalities; is a Eye Abnormalities
